Organism: Homo sapiens
Source: Rat Genome Database disease ontology annotations
Evidence codes: EXP inferred from experiment; IAGP association of genotype and phenotype; IDA direct assay; IEP expression pattern

Genes annotated directly (22):
- ADIPOQ (adiponectin, C1Q and collagen domain containing): severity, IEP PMID:21615510
- AGT (angiotensinogen): IEP PMID:14730619
- BANK1 (B cell scaffold protein with ankyrin repeats 1): susceptibility, IAGP PMID:19815934
- CAV1 (caveolin 1): susceptibility, IAGP PMID:22402147
- CTSS (cathepsin S): IEP PMID:32515028
- CXCL5 (C-X-C motif chemokine ligand 5): IEP PMID:18432520
- FCGR2A (Fc gamma receptor IIa): IDA PMID:8254199
- HLA-DQA1 (major histocompatibility complex, class II, DQ alpha 1): susceptibility, IAGP PMID:11014350
- IL10 (interleukin 10): IEP PMID:9034992
- IL13 (interleukin 13): IAGP PMID:16832637
- IL17F (interleukin 17F): severity, IEP PMID:32686186
- IL25 (interleukin 25): severity, IEP PMID:32686186
- IL6 (interleukin 6): treatment, IEP PMID:20338043
- IRAK1 (interleukin 1 receptor associated kinase 1): susceptibility, IAGP PMID:21898345
- KDR (kinase insert domain receptor): IEP PMID:19886888
- STAT4 (signal transducer and activator of transcription 4): susceptibility, IAGP PMID:23755762
- TAP1 (transporter 1, ATP binding cassette subfamily B member): susceptibility, IAGP PMID:16112028
- TAP2 (transporter 2, ATP binding cassette subfamily B member): susceptibility, IAGP PMID:16112028
- TGFBR1 (transforming growth factor beta receptor 1): EXP from CTD PMID:27228633
- TLR2 (toll like receptor 2): disease progression, IAGP PMID:21905008
- TOP2A (DNA topoisomerase II alpha): IDA PMID:16180014
- WRN (WRN RecQ like helicase): IDA PMID:16906373

Shown not to apply (2):
- CAV1 : no association, IAGP PMID:22402147
- STAT4 : no association, IAGP PMID:19286670; IAGP PMID:23755762

Disease: diffuse scleroderma
A rapid onset form of SYSTEMIC SCLERODERMA with progressive widespread SKIN thickening over the arms, the legs and the trunk, resulting in stiffness and disability.
Identifier: DOID:1580
Synonyms: diffuse cutaneous systemic sclerosis; Diffuse Systemic Sclerosis; sudden onset scleroderma; sudden onset sclerodermas
Parent terms: is a systemic scleroderma
